choreatic disease
Homo sapiens, GenCC gene-disease validity submissions

Identifier: MONDO:0001595

Genes (2):
- ADCY5 (adenylate cyclase 5): supportive (autosomal dominant, Orphanet) PMID:26085604
- NKX2-1 (NK2 homeobox 1): supportive (autosomal dominant, Orphanet) PMID:12891678 PMID:16220345
